GO term: isopentenyl pyrophosphate import into mitochondrion
Species: Schizosaccharomyces pombe
Database: Gene Ontology annotations
Description: The process in which isopentenyl pyrophosphate is transported across a membrane into the mitochondrion.
Identifier: GO:0170046
Parent terms: is a phospholipid transport; is a intracellular lipid transport; is a import into the mitochondrion
Aspect: biological process
Evidence codes: TAS traceable author statement

Genes annotated directly (1):
- hem25 (glycine transporter Hem25): involved in, TAS PMID:37813972
